glucose transmembrane transporter activity (GO:0005355)
Rattus norvegicus, miEAA, GO Annotations indirect mature

microRNAs (2):
- rno-miR-133b-3p
- rno-miR-133a-3p
